Organism: Homo sapiens
Source: Harmonizome dataset GO Molecular Function Annotations 2023
Set type: molecular function
Association: gene-molecular function associations from curated gene annotations
Measurement: association by literature curation

Genes (9):
- CSH1 (chorionic somatomammotropin hormone 1)
- CSH2 (chorionic somatomammotropin hormone 2)
- CSHL1 (chorionic somatomammotropin hormone like 1)
- GH1 (growth hormone 1)
- GH2 (growth hormone 2)
- JAK1 (Janus kinase 1)
- JAK2 (Janus kinase 2)
- SOCS2 (suppressor of cytokine signaling 2)
- TYK2 (tyrosine kinase 2)

Gene set: growth hormone receptor binding
Interacting selectively and non-covalently with the growth hormone receptor. (Gene Ontology, GO_0005131)
Link: http://amigo.geneontology.org/amigo/term/GO:0005131
